SM(d18:0/22:1(13Z)(OH))
Homo sapiens, Harmonizome dataset HMDB Metabolites of Enzymes

Link: http://www.hmdb.ca/metabolites/HMDB13466
Set type: metabolite
Association: protein-metabolite associations by manual literature curation
Measurement: association by literature curation

Genes (50):
- B3GALT5 (beta-1,3-galactosyltransferase 5)
- B3GAT1 (beta-1,3-glucuronyltransferase 1)
- B3GNT5 (UDP-GlcNAc:betaGal beta-1,3-N-acetylglucosaminyltransferase 5)
- CD1A (CD1a molecule)
- CD1B (CD1b molecule)
- CD1C (CD1c molecule)
- CD1D (CD1d molecule)
- CD1E (CD1e molecule)
- CPTP (ceramide-1-phosphate transfer protein)
- ENPP7 (ectonucleotide pyrophosphatase/phosphodiesterase 7)
- GBA2 (glucosylceramidase beta 2)
- GBGT1 (globoside alpha-1,3-N-acetylgalactosaminyltransferase 1 (FORS blood group))
- GLTP (glycolipid transfer protein)
- GLTPD2 (glycolipid transfer protein domain containing 2)
- GM2A (ganglioside GM2 activator)
- GPAA1 (glycosylphosphatidylinositol anchor attachment 1)
- LBP (lipopolysaccharide binding protein)
- NPC2 (NPC intracellular cholesterol transporter 2)
- PIGA (phosphatidylinositol glycan anchor biosynthesis class A)
- PIGB (phosphatidylinositol glycan anchor biosynthesis class B)
- PIGC (phosphatidylinositol glycan anchor biosynthesis class C)
- PIGF (phosphatidylinositol glycan anchor biosynthesis class F)
- PIGG (phosphatidylinositol glycan anchor biosynthesis class G (EMM blood group))
- PIGH (phosphatidylinositol glycan anchor biosynthesis class H)
- PIGK (phosphatidylinositol glycan anchor biosynthesis class K)
- PIGL (phosphatidylinositol glycan anchor biosynthesis class L)
- PIGM (phosphatidylinositol glycan anchor biosynthesis class M)
- PIGN (phosphatidylinositol glycan anchor biosynthesis class N)
- PIGO (phosphatidylinositol glycan anchor biosynthesis class O)
- PIGP (phosphatidylinositol glycan anchor biosynthesis class P)
- PIGQ (phosphatidylinositol glycan anchor biosynthesis class Q)
- PIGS (phosphatidylinositol glycan anchor biosynthesis class S)
- PIGT (phosphatidylinositol glycan anchor biosynthesis class T)
- PIGU (phosphatidylinositol glycan anchor biosynthesis class U)
- PIGV (phosphatidylinositol glycan anchor biosynthesis class V)
- PIGW (phosphatidylinositol glycan anchor biosynthesis class W)
- PIGX (phosphatidylinositol glycan anchor biosynthesis class X)
- PIGY (phosphatidylinositol glycan anchor biosynthesis class Y)
- PIGZ (phosphatidylinositol glycan anchor biosynthesis class Z (Gwada blood group))
- PLCD3 (phospholipase C delta 3)
- PLEKHA8 (pleckstrin homology domain containing A8)
- PLEKHA8P1 (pleckstrin homology domain containing A8 pseudogene 1)
- PSAP (prosaposin)
- SAMD8 (sterile alpha motif domain containing 8)
- SGMS1 (sphingomyelin synthase 1)
- SGMS2 (sphingomyelin synthase 2)
- SMPD1 (sphingomyelin phosphodiesterase 1)
- SMPD2 (sphingomyelin phosphodiesterase 2)
- SMPD3 (sphingomyelin phosphodiesterase 3)
- SMPD4 (sphingomyelin phosphodiesterase 4)
